MP:0002712 increased circulating glucagon level
Mus musculus, Enrichr library MGI Mammalian Phenotype 2017

Set type: genes associated with a phenotype

Genes (16):
- Nqo1 (NAD(P)H dehydrogenase, quinone 1)
- Prox1 (prospero homeobox 1)
- Thra (thyroid hormone receptor alpha)
- G6pc3 (glucose 6 phosphatase, catalytic, 3)
- Crh (corticotropin releasing hormone)
- Lepr (leptin receptor)
- Brd2 (bromodomain containing 2)
- Dnajb9 (DnaJ heat shock protein family (Hsp40) member B9)
- Sec61a1 (SEC61 translocon subunit alpha 1)
- Slc2a2 (solute carrier family 2 (facilitated glucose transporter), member 2)
- Fto (FTO alpha-ketoglutarate dependent dioxygenase)
- Gcgr (glucagon receptor)
- Klf15 (Kruppel-like transcription factor 15)
- Mir375 (microRNA 375)
- Rims2 (regulating synaptic membrane exocytosis 2)
- Zbtb20 (zinc finger and BTB domain containing 20)
